oligo-1,6-glucosidase activity
Saccharomyces cerevisiae S288C, Gene Ontology annotations

Catalysis of the hydrolysis of (1->6)-alpha-D-glucosidic linkages in some oligosaccharides produced from starch and glycogen by alpha-amylase, and in isomaltose. Releases a free alpha-D-glucose.

Identifier: GO:0004574
Parent terms: is a alpha-glucosidase activity
Aspect: molecular function
Evidence codes: IDA direct assay; IEA electronic annotation; IMP mutant phenotype

Genes annotated directly (5):
- IMA1 (oligo-1,6-glucosidase IMA1): enables, IDA PMID:15291818; IDA PMID:20471265; IEA
- IMA2 (oligo-1,6-glucosidase IMA2): enables, IDA PMID:20471265; IMP PMID:20562106; IEA
- IMA3 (oligo-1,6-glucosidase IMA3): enables, IDA PMID:20471265; IMP PMID:20562106; IEA
- IMA4 (oligo-1,6-glucosidase IMA4): enables, IMP PMID:20562106; IEA
- IMA5 (oligo-1,6-glucosidase IMA5): enables, IDA PMID:20471265; IMP PMID:20562106; IEA
